# ZNF18 (zinc finger protein 18)

Organism: Homo sapiens
Source: ChEA3 tissue library, skin
Content: genes co-expressed with the factor in samples of this tissue

Co-expressed genes (300):
MTRES1, RPLP1P6, THG1L, NDUFC2-KCTD14, IFT25, SMIM26, DEDD, NBDY, TMEM217, FDXACB1, WASHC3, RP11-69L16.5, RP13-585F24.1, MRPL27, EXOC3L2, TPI1P1, NSMCE1, ANXA2P2, MRPS14, MRPL48, DNAJC22, AC090453.1, STMP1, C6orf62, MRPS18C,
SDHAF4, NME6, CTD-2192J16.15, BLOC1S3, PAAF1, EIF2B3, POLR3K, COMMD1, CAPZA1, FMC1, TMEM242, NEDD8, TRIAP1, COPS8, DZANK1, RPP21, SKP1, RPL3P5, TMSB15B, ZCCHC10, FAAP24, GEMIN7, LAMTOR5, RPS4XP19, RABEPK,
NDUFC1, SRSF6, MED11, GAPDHP21, RP11-455B2.9, NPM1P33, XRCC6P2, CTD-2015H6.2, DGUOK, RPL3P8, RBX1, AC006386.1, AC012005.1, MGST2, USE1, RP11-493E3.2, METTL6, RP11-611O2.3, IMMP1L, NDUFB3, BICC1, MRPL22, MRPL36, RPL26L1, DUSP28,
SNU13, TSPYL1, TMEM258, RP11-73B8.1, EIF3I, CSNK1A1, LAMTOR2, HIKESHI, KRTCAP2, TMEM179B, CHMP4A, PRICKLE4, TMEM208, DCTN6, PSMA2, PRPSAP2, CRYZL1, PDZD11, NPHP1, RPL15P3, CTC-451P13.1, NDUFA12, RPL23AP53, UQCC5, ATP5MJ,
PEX2, MPIG6B, CETN2, PINLYP, CDC123, SRP14, TMEM60, HDDC3, RP11-643G16.4, DAD1, TVP23C, ATP5PO, RPL7P56, ANXA2P1, FBXO6, PMS2P7, HMBS, SEC22B, PSMB5, NDUFV2P1, CNEP1R1, MRPS11, RPL3P3, ZP3, RPL7P59,
TXNL1, COPS6, EXO5, MED28P2, C14orf119, MORF4L1, TIGAR, ALG5, UQCC2, PSPN, BEX3, TPI1, MDH1, UNGP1, POMP, AC079834.1, MRPS17, TMEM14B, PSG10P, ACTG1P15, CFAP418, EEF1A1P8, NDUFB8, VWA7, DNAJC19,
RPL15P2, SLC50A1, FKBP1C, RPL21P7, NPM1P42, LILRA2, GAPDHP71, PSMD10, RNF7, SNRPC, ATP5MG, SLC25A5P1, NDUFA3, SAR1A, AC024592.12, PIGP, RP11-49K24.6, PIGBOS1, THYN1, SPCS2, NDUFA7, COX7A2L, SPCS1, RPL7P50, RP11-64K7.1,
GSTT1, FAM229B, SDHD, IRX1P1, KGD4, FAM86JP, SPRYD4, MRPS33, SDF2, RP1-228H13.1, PSMB6, ACYP2, COA3, CKLF, RP5-1057J7.1, PSMB2, AIG1, EEF1AKMT1, RP11-288E14.2, CUTC, NTPCR, SCNM1, BRK1, CYP3A43, SPCS2P4,
EEF1E1, CHCHD5, Z97634.3, SYNJ2BP-COX16, RP11-229M1.2, ACTBP14, ZSWIM7, MARCKSL1P2, POP5, COX14, RP11-91I11.1, NDUFA6, NBR2, TMEM230, TMEM126A, MED31, ANXA2P3, PPIE, GTF3C6, FAM153CP, SRPRB, TTC9C, MSL3B, INTS12, PSENEN,
RP11-234B24.6, METTL2A, GPRASP3, ORMDL2, CASP1, HNRNPCP3, PSMB3, RP11-552J9.9, SPRYD7, CMC1, RWDD2B, TSR2, COMMD8, RP11-9D8.1, MRPS28, CALM1P2, HINT1, MAGIX, PAFAH1B2, IFITM9P, AARSD1, B9D1, MTCH2, RPL7P31, ANXA2,
RPL23AP2, C1orf174, PSTK, EXOSC7, SFT2D1, COX7A2, PNPO, LSM12, CTD-2063L20.1, C1orf56, PSME1, RP11-80N2.2, CDH17, YBEY, DYNLT2B, LRRC49, RPL7P6, PPP1CB, PARK7, TVP23B, RPL7AP33, AC006011.4, ABT1, FUT1, RPSAP53,
GAPDHP72, RP11-267J23.1, RPL23AP11, GAPDHP65, PSMA5, NHEJ1, PTS, CFAP300, TMSB4XP4, DEMA1, MTND4P30, MISO1, ATP5MC1, RP11-553P9.1, HMGCL, TSLIG1, LYRM4, RPS16P9, UROD, TASL, CFAP263, RPS11P6, EEF1A1P28, AXL, ATP6V1F
